Structure: eye (part 4 of 7)
Species: Mus musculus
Database: Alliance of Genome Resources curated wild-type expression
Identifier: EMAPA:16198
Parent terms: is a sensory organ; part of head; part of visual system
Child terms with annotated genes: optic sulcus (7); optic eminence (18); optic pit (22); optic vesicle (150); lens placode (72); eye mesenchyme (149); optic cup (267); optic stalk (143); lens pit (121); eye surface ectoderm (29); cornea (628); lens vesicle (271); perioptic mesenchyme (95); retina (4953); hyaloid cavity (72); optic chiasma (52); eyelid (197); lens (1170); extrinsic ocular pre-muscle mass (17); conjunctival sac (73); intrinsic ocular muscle (1); sclera (74); optic choroid (54); presumptive iris (19); eye gland (410); eye muscle (177); eye surface region (198); lacrimal gland bud (8); uvea (189); eye epithelium (1013); eye neural ectoderm (17); eye anterior segment (1530); eye posterior segment (4959); aqueous drainage system (1); canthus (1); eye chamber (22); corneo-scleral junction (3); lens primordium (336); eye vasculature (25)
Aspect: anatomical structure
Further genes annotated only to more specific terms: 3246

Genes expressed here, continued:
- Itga2: (TS28, knock-in reporter) PMID:24194600; (TS28, RT-PCR)
- Itga3: (TS22, RNA in situ) PMID:14681479; (TS28, RT-PCR)
- Itga4: (TS28, RT-PCR); (TS15, immunohistochemistry) PMID:7526952; 1 more
- Itga5: (TS28, RT-PCR)
- Itga6: (TS20, RNA in situ) PMID:8573717; (TS28, RT-PCR)
- Itga7: (TS28, RT-PCR)
- Itgb1: (TS28, RT-PCR)
- Itgb2: (TS28, RT-PCR) PMID:12466854; (TS28, RT-PCR); 1 more
- Itgb4: (TS28, RT-PCR)
- Itgb5: (TS28, RT-PCR)
- Itln1: (TS28, immunohistochemistry) PMID:15222482
- Itm2a: (TS20, RNA in situ) PMID:19449303; (TS24, RNA in situ) PMID:19449303; 1 more
- Itpa: (TS22, RNA in situ) PMID:14681479
- Itsn1: (TS28, RT-PCR) PMID:12466854; (TS17, RNA in situ) PMID:12466854; 2 more
- Jag1: (TS22, immunohistochemistry) PMID:19389370; (TS15, RNA in situ) PMID:10556292; 6 more
- Jag2: (TS25, RNA in situ) PMID:9817915; (TS28, knock-in reporter) PMID:24194600; 2 more
- Jak1: (TS28, RT-PCR)
- Jak2 (Janus kinase 2): (TS28, RT-PCR)
- Jak3: (TS28, RT-PCR)
- Jam2: (TS17, RNA in situ) PMID:12466854; (TS22, RNA in situ) PMID:14681479; 2 more
- Jam3 (junction adhesion molecule 3): (TS28, knock-in reporter) PMID:24194600
- Jarid2: (TS22, RNA in situ) PMID:14681479; (TS19, RNA in situ) PMID:20059953; 1 more
- Jazf1: (TS28, knock-in reporter) PMID:24194600
- Jmjd1c: (TS19, RNA in situ) PMID:20059953
- Jmjd6: (TS24, RNA in situ) PMID:14645847
- Jrk: (TS15, RNA in situ) PMID:20059953
- Jun: (TS28, RT-PCR); (TS17, RNA in situ) PMID:20059953; 2 more
- Junb: (TS15, RNA in situ) PMID:20059953
- Jund: (TS28, RT-PCR)
- Jup: (TS28, RT-PCR); (TS28, knock-in reporter) PMID:24194600
- Kank1 (KN motif and ankyrin repeat domains 1): (TS17, RNA in situ) PMID:24146773; (TS17, RNA in situ) PMID:20059953
- Kars1: (TS22, RNA in situ) PMID:14681479
- Kat2a: (TS28, northern) PMID:9742083
- Kat2b: (TS28, northern) PMID:9742083
- Kat5: (TS28, knock-in reporter) PMID:24194600
- Kat6b (K(lysine) acetyltransferase 6B): (TS23, RNA in situ) PMID:22077973
- Kcna1: (TS28, knock-in reporter) PMID:24194600
- Kcnab2: (TS28, RT-PCR)
- Kcnab3: (TS28, knock-in reporter) PMID:24194600
- Kcnc2 (potassium voltage gated channel, Shaw-related subfamily, member 2): (TS28, knock-in reporter) PMID:24194600
- Kcne1: (TS17, RNA in situ) PMID:12466854
- Kcne2: (TS22, RNA in situ) PMID:14681479; (TS28, RT-PCR) PMID:12466854
- Kcnh1: (TS28, RT-PCR)
- Kcnh5: (TS28, RT-PCR)
- Kcnj12: (TS28, RT-PCR)
- Kcnj15: (TS22, RNA in situ) PMID:14681479; (TS17, RNA in situ) PMID:12466854; 1 more
- Kcnj2: (TS28, RT-PCR)
- Kcnj3: (TS28, knock-in reporter) PMID:24194600; (TS28, RT-PCR)
- Kcnj5: (TS28, RT-PCR)
- Kcnj6: (TS22, RNA in situ) PMID:14681479; (TS28, RT-PCR)
- Kcnj9: (TS28, RT-PCR)
- Kcnk7: (TS28, RT-PCR) PMID:10206991
- Kcnma1: (TS28, RT-PCR)
- Kcnq2: (TS28, RT-PCR)
- Kctd12: (TS28, northern) PMID:15357420
- Kctd15 (potassium channel tetramerisation domain containing 15): (TS28, knock-in reporter) PMID:24194600
- Kdm1b: (TS22, RNA in situ) PMID:14681479
- Kdm4c: (TS15, RNA in situ) PMID:20059953
- Kdm8: (TS17, knock-in reporter) PMID:22402282
- Kdr: (TS28, RT-PCR)
- Keap1: (TS15, RNA in situ) PMID:20059953
- Kera: (TS26, northern) PMID:11784073; (TS26, northern) PMID:10854782
- Kif11: (TS22, RNA in situ) PMID:14681479
- Kif15: (TS22, RNA in situ) PMID:14681479
- Kif1b: (TS28, knock-in reporter) PMID:24194600; (TS28, northern) PMID:10571041
- Kif21a: (TS28, knock-in reporter) PMID:24194600
- Kif26b: (TS28, knock-in reporter) PMID:24194600
- Kif2c (kinesin family member 2C): (TS20, knock-in reporter) PMID:24194600; (TS28, knock-in reporter) PMID:24194600
- Kif3c: (TS28, knock-in reporter) PMID:24194600
- Kif4: (TS22, RNA in situ) PMID:14681479
- Kif5a: (TS22, RNA in situ) PMID:14681479
- Kif5b (kinesin family member 5B): (TS22, RNA in situ) PMID:14681479
- Kifc1: (TS22, RNA in situ) PMID:14681479
- Kifc2: (TS22, RNA in situ) PMID:14681479
- Kifc5b: (TS22, RNA in situ) PMID:14681479
- Kiss1r: (TS28, knock-in reporter) PMID:24194600
- Kitl: (TS22, RNA in situ) PMID:14681479
- Klf12: (TS19, RNA in situ) PMID:20059953
- Klf3: (TS28, RT-PCR); (TS19, RNA in situ) PMID:20059953
- Klf6: (TS17, RT-PCR) PMID:15557439; (TS20, RT-PCR) PMID:15557439; 2 more
- Klf7: (TS28, knock-in reporter) PMID:24194600
- Klf9 (Kruppel-like transcription factor 9): (TS28, knock-in reporter) PMID:24194600
- Klhdc2: (TS28, knock-in reporter) PMID:24194600
- Klhdc7a: (TS28, knock-in reporter) PMID:24194600
- Kmt2c: (TS12, RNA in situ) PMID:16459028
- Kmt2e (lysine (K)-specific methyltransferase 2E): (TS22, RNA in situ) PMID:14681479
- Kmt5b: (TS19, RNA in situ) PMID:36897941; (TS17, knock-in reporter) PMID:36897941; 1 more
- Kmt5c (lysine methyltransferase 5C): (TS22, RNA in situ) PMID:14681479
- Kncn: (TS27, RT-PCR) PMID:15855039
- Kntc1: (TS28, knock-in reporter) PMID:24194600
- Kpna1 (karyopherin subunit alpha 1): (TS28, RT-PCR)
- Kpna2: (TS22, RNA in situ) PMID:14681479; (TS28, RT-PCR)
- Kpna4: (TS22, RNA in situ) PMID:14681479
- Kras: (TS27, RT-PCR) PMID:9362444; (TS23, RT-PCR) PMID:9362444; 2 more
- Kremen1: (TS28, RT-PCR) PMID:12421700; (TS17, RNA in situ) PMID:11267660; 1 more
- Kremen2: (TS28, RT-PCR) PMID:12421700
- Krit1: (TS28, knock-in reporter) PMID:24194600
- Krt14: (TS28, knock-in reporter) PMID:24194600
- Krt18 (keratin 18): (TS17, RNA in situ) PMID:12533792
- Krt5: (TS28, knock-in reporter) PMID:24194600
- Krtap11-1: (TS22, RNA in situ) PMID:12466854; (TS17, RNA in situ) PMID:12466854
- Krtap12-1: (TS17, RNA in situ) PMID:12466854
- Kyat1: (TS22, RNA in situ) PMID:14681479
- L1cam: (TS22, RNA in situ) PMID:14681479
- L3mbtl1 (L3MBTL1 histone methyl-lysine binding protein): (TS22, RNA in situ) PMID:14681479
- L3mbtl2: (TS28, northern) PMID:22770845
- Lalba: (TS22, RNA in situ) PMID:14681479
- Lama1 (laminin, alpha 1): (TS27, northern) PMID:1725162; (TS28, RT-PCR) PMID:23472759; 3 more
- Lama2: (TS28, RT-PCR) PMID:23472759
- Lama4: (TS28, knock-in reporter) PMID:24194600; (TS28, RT-PCR) PMID:23472759
- Lama5: (TS28, RT-PCR) PMID:23472759; (TS28, knock-in reporter) PMID:24194600
- Lamb1: (TS26, northern) PMID:1725162; (TS27, northern) PMID:1725162; 3 more
- Lamb2: (TS28, RT-PCR) PMID:23472759
- Lamb3: (TS28, knock-in reporter) PMID:24194600; (TS28, RT-PCR); 1 more
- Lamc1: (TS27, northern) PMID:1725162; (TS28, RT-PCR) PMID:23472759; 5 more
- Lamc2: (TS28, RT-PCR) PMID:23472759
- Lamc3: (TS28, RT-PCR) PMID:23472759
- Lamtor1: (TS28, knock-in reporter) PMID:24194600
- Lancl1: (TS22, RNA in situ) PMID:14681479
- Lap3: (TS22, RNA in situ) PMID:14681479
- Laptm4a: (TS28, RT-PCR)
- Laptm5: (TS28, RT-PCR)
- Lars1: (TS22, RNA in situ) PMID:14681479
- Lats2: (TS28, RT-PCR)
- Lca5 (Leber congenital amaurosis 5 (human)): (TS17, RNA in situ) PMID:12466854
- Lcat: (TS22, RNA in situ) PMID:14681479
- Ldb1: (TS17, RNA in situ) PMID:20059953
- Ldb2: (TS15, RNA in situ) PMID:20059953; (TS19, RNA in situ) PMID:20059953; 1 more
- Ldb3: (TS22, RNA in situ) PMID:14681479
- Ldha: (TS22, RNA in situ) PMID:14681479
- Ldhb: (TS22, RNA in situ) PMID:14681479
- Ldhc: (TS22, RNA in situ) PMID:14681479
- Lef1 (lymphoid enhancer binding factor 1): (TS17, RNA in situ) PMID:31638440; (TS28, knock-in reporter) PMID:24194600; 1 more
- Lep: (TS28, RT-PCR)
- Lepr: (TS28, RT-PCR)
- Leprotl1: (TS28, knock-in reporter) PMID:24194600
- Lgals3 (lectin, galactose binding, soluble 3): (TS28, knock-in reporter) PMID:24194600
- Lgals3bp: (TS28, RT-PCR)
- Lgi4: (TS28, knock-in reporter) PMID:24194600
- Lgr4: (TS22, knock-in reporter) PMID:18487371; (TS20, knock-in reporter) PMID:18487371
- Lgr5: (TS19, RNA in situ) PMID:9920770; (TS28, knock-in reporter) PMID:17934449
- Lhx1: (TS22, RNA in situ) PMID:14681479
- Lhx2: (TS22, RNA in situ) PMID:14681479; (TS13, RNA in situ) PMID:9247336; 7 more
- Lhx4: (TS22, RNA in situ) PMID:14681479
- Lhx5: (TS22, RNA in situ) PMID:14681479
- Lhx6: (TS22, RNA in situ) PMID:14681479
- Lhx9: (TS22, RNA in situ) PMID:14681479
- Lif: (TS28, RNase protection) PMID:7689430
- Lifr: (TS28, knock-in reporter) PMID:24194600; (TS28, northern) PMID:8621407
- Lig1: (TS22, RNA in situ) PMID:14681479
- Lima1: (TS28, knock-in reporter) PMID:24194600
- Limch1: (TS28, knock-in reporter) PMID:24194600
- Limk1: (TS28, RT-PCR)
- Lin28a (lin-28 homolog A): (TS17, RNA in situ) PMID:18077221; (TS19, RNA in situ) PMID:18077221; 1 more
- Lin28b: (TS28, knock-in reporter) PMID:24194600
- Lingo3: (TS15, RNA in situ) PMID:18297755
- Lix1 (limb and CNS expressed 1): (TS22, RNA in situ) PMID:14681479
- Llgl1: (TS22, RNA in situ) PMID:14681479
- Llgl2: (TS28, knock-in reporter) PMID:24194600
- Lmbr1: (TS28, RT-PCR)
- Lmbr1l: (TS28, RT-PCR)
- Lmnb1: (TS28, RT-PCR)
- Lmo1: (TS22, RNA in situ) PMID:23302769; (TS22, RNA in situ) PMID:14681479; 1 more
- Lmo2: (TS28, northern) PMID:9736723; (TS22, RNA in situ) PMID:14681479; 3 more
- Lmo4: (TS19, RNA in situ) PMID:24146773; (TS19, RNA in situ) PMID:20059953; 5 more
- Lmo7: (TS15, RNA in situ) PMID:19035355; (TS17, RNA in situ) PMID:19035355; 1 more
- Lmx1b: (TS20, knock-in reporter) PMID:15562281; (TS19, knock-in reporter) PMID:15562281; 9 more
- Loricrin: (TS21, RT-PCR) PMID:30802441
- Lpar1: (TS28, RT-PCR); (TS28, knock-in reporter) PMID:24194600; 1 more
- Lpar2: (TS20, RNA in situ) PMID:18924241; (TS19, RNA in situ) PMID:18924241
- Lpar6: (TS28, knock-in reporter) PMID:24194600
- Lpcat1: (TS28, knock-in reporter) PMID:24194600
- Lpcat4: (TS22, RNA in situ) PMID:14681479
- Lpl: (TS22, RNA in situ) PMID:14681479
- Lpp: (TS28, knock-in reporter) PMID:24194600
- Lrba: (TS19, RNA in situ) PMID:19482073
- Lrch1: (TS28, knock-in reporter) PMID:24194600
- Lrfn2: (TS28, knock-in reporter) PMID:24194600
- Lrfn3: (TS28, knock-in reporter) PMID:24194600
- Lrig1: (TS22, RNA in situ) PMID:14681479
- Lrig2: (TS25, RT-PCR) PMID:25145936
- Lrp1: (TS28, RT-PCR) PMID:15963947; (TS28, knock-in reporter) PMID:24194600
- Lrp1b: (TS28, RT-PCR) PMID:15963947
- Lrp4: (TS26, RT-PCR) PMID:30352686
- Lrp5: (TS22, RNA in situ) PMID:14681479; (TS28, RT-PCR)
- Lrp6 (low density lipoprotein receptor-related protein 6): (TS22, RNA in situ) PMID:14681479
- Lrrc17 (leucine rich repeat containing 17): (TS21, RNA in situ) PMID:25391964
- Lrrc3: (TS28, RT-PCR) PMID:12466854; (TS17, RNA in situ) PMID:12466854; 1 more
- Lrrc49: (TS28, knock-in reporter) PMID:24194600
- Lrrc4c: (TS17, RNA in situ) PMID:18848646
- Lrrc8a: (TS28, knock-in reporter) PMID:24194600
- Lrrcc1 (leucine rich repeat and coiled-coil domain containing 1): (TS28, knock-in reporter) PMID:24194600
- Lrrk1: (TS28, knock-in reporter) PMID:24194600; (TS28, northern) PMID:18045479
- Lrrk2 (leucine-rich repeat kinase 2): (TS28, northern) PMID:18045479; (TS17, RNA in situ) PMID:20403420
- Lrrtm3: (TS16, RNA in situ) PMID:16860615; (TS18, RNA in situ) PMID:16860615; 2 more
- Lsamp: (TS22, RNA in situ) PMID:14681479; (TS21, RNA in situ) PMID:39349721; 1 more
- Lsm4: (TS19, RNA in situ) PMID:20059953
- Lss: (TS28, RT-PCR) PMID:12466854; (TS17, RNA in situ) PMID:12466854; 2 more
- Ltbp1: (TS20, RNA in situ) PMID:19449303; (TS24, RNA in situ) PMID:19449303
- Ltbr: (TS28, RT-PCR)
- Ltn1: (TS17, RNA in situ) PMID:12466854; (TS28, RT-PCR) PMID:12466854
- Lum: (TS28, knock-in reporter) PMID:24194600; (TS26, northern) PMID:11784073
- Lyn: (TS28, RT-PCR)
- Lynx1: (TS22, RNA in situ) PMID:14681479
- Lypd1: (TS24, RT-PCR) PMID:36963497
- Lypd3: (TS28, knock-in reporter) PMID:24194600
- Lypd6: (TS28, knock-in reporter) PMID:24194600
- Lypd6b: (TS28, knock-in reporter) PMID:24194600
- Lypla2: (TS22, RNA in situ) PMID:14681479
- Lztr1: (TS22, RNA in situ) PMID:14681479
- Mab21l1: (TS19, RNA in situ) PMID:19482073; (TS28, northern) PMID:10556287; 1 more
- Mab21l2: (TS28, northern) PMID:10556287; (TS14, RNA in situ) PMID:10495284; 6 more
- Macir: (TS28, knock-in reporter) PMID:24194600
- Macrod2: (TS28, RT-PCR) PMID:30619475; (TS26, RT-PCR) PMID:17586838
- Macroh2a1: (TS22, RNA in situ) PMID:14681479
- Maf (MAF bZIP transcription factor): (TS14, RNA in situ) PMID:10383433
- Mafb: (TS15, RNA in situ) PMID:20059953; (TS17, RNA in situ) PMID:20059953; 2 more
- Maff: (TS19, RNA in situ) PMID:20059953
- Mafg: (TS19, RNA in situ) PMID:20059953; (TS22, RNA in situ) PMID:14681479
- Mag: (TS28, RT-PCR); (TS28, knock-in reporter) PMID:24194600
- Mageh1: (TS22, RNA in situ) PMID:14681479
- Malat1: (TS28, RT-PCR) PMID:28819115
- Man1a: (TS22, RNA in situ) PMID:14681479
- Man1a2: (TS22, RNA in situ) PMID:14681479
- Man2b1: (TS22, RNA in situ) PMID:14681479
- Mansc1: (TS22, RNA in situ) PMID:14681479
- Maoa: (TS22, RNA in situ) PMID:14681479
- Map2k1: (TS22, RNA in situ) PMID:14681479
- Map2k2: (TS22, RNA in situ) PMID:9149902; (TS22, RNA in situ) PMID:14681479
- Map2k3: (TS22, RNA in situ) PMID:14681479
- Map2k4 (mitogen-activated protein kinase kinase 4): (TS22, RNA in situ) PMID:14681479
- Map2k6: (TS22, RNA in situ) PMID:14681479; (TS28, RT-PCR)
- Map2k7: (TS20, RNA in situ) PMID:9405446; (TS17, RNA in situ) PMID:9405446
- Map3k1 (mitogen-activated protein kinase kinase kinase 1): (TS23, knock-in reporter) PMID:23201579; (TS28, RT-PCR)
- Map3k12: (TS22, RNA in situ) PMID:14681479
- Map3k14: (TS22, RNA in situ) PMID:14681479
- Map3k2: (TS22, RNA in situ) PMID:14681479
- Map3k5: (TS22, RNA in situ) PMID:14681479
- Map3k7: (TS28, knock-in reporter) PMID:24194600
- Map3k7cl: (TS28, RT-PCR) PMID:12466854; (TS17, RNA in situ) PMID:12466854
- Map4k2: (TS28, RT-PCR)
- Map4k3: (TS22, RNA in situ) PMID:14681479
- Mapk1: (TS28, RT-PCR); (TS22, RNA in situ) PMID:14681479; 1 more
- Mapk3: (TS28, RT-PCR); (TS22, RNA in situ) PMID:14681479; 1 more
- Mapk6: (TS22, RNA in situ) PMID:14681479
- Mapk8ip2: (TS22, RNA in situ) PMID:14681479
- Mapkapk2: (TS28, RT-PCR)
- Mapkbp1: (TS22, RNA in situ) PMID:14681479; (TS28, knock-in reporter) PMID:24194600
- Mapre1: (TS28, RT-PCR)
- Marchf3: (TS28, knock-in reporter) PMID:24194600
- Marcks: (TS25, immunohistochemistry) PMID:12888215
- Marcksl1: (TS22, RNA in situ) PMID:14681479
- Mars1: (TS22, RNA in situ) PMID:14681479
- Mars2 (methionine-tRNA synthetase 2 (mitochondrial)): (TS28, knock-in reporter) PMID:24194600
- Marveld2: (TS28, knock-in reporter) PMID:24194600
- Mast3: (TS28, knock-in reporter) PMID:24194600
- Matcap2 (microtubule associated tyrosine carboxypeptidase 2): (TS28, knock-in reporter) PMID:24194600
- Matn1: (TS28, RT-PCR) PMID:8665920
- Mau2: (TS22, RNA in situ) PMID:14681479
- Mbd6: (TS28, knock-in reporter) PMID:24194600
- Mbnl2: (TS15, RNA in situ) PMID:12915312
- Mbnl3: (TS15, RNA in situ) PMID:12915312
- Mboat7: (TS28, knock-in reporter) PMID:24194600
- Mccc1: (TS22, RNA in situ) PMID:14681479
- Mcl1: (TS28, RT-PCR)
- Mcm3ap: (TS17, RNA in situ) PMID:12466854; (TS22, RNA in situ) PMID:12466854; 1 more
- Mcm5: (TS22, RNA in situ) PMID:14681479
- Mcm6: (TS21, immunohistochemistry) PMID:18265020; (TS19, immunohistochemistry) PMID:18265020
- Mcm7: (TS22, RNA in situ) PMID:14681479; (TS28, RT-PCR); 1 more
- Mcrs1: (TS28, knock-in reporter) PMID:24194600
- Mdh1: (TS22, RNA in situ) PMID:14681479
- Mdh2: (TS22, RNA in situ) PMID:14681479
- Mdk: (TS24, RNA in situ) PMID:30825522; (TS22, RNA in situ) PMID:14681479; 2 more
- Mdm2: (TS25, western) PMID:22714890; (TS25, RT-PCR) PMID:22714890; 5 more
- Mdm4: (TS27, western) PMID:22714890; (TS23, RT-PCR) PMID:22714890; 3 more
- Mdp1: (TS28, knock-in reporter) PMID:24194600
- Me1: (TS22, RNA in situ) PMID:14681479
- Me2: (TS22, RNA in situ) PMID:14681479
- Me3: (TS22, RNA in situ) PMID:14681479
- Mea1: (TS28, RT-PCR)
- Mecom: (TS22, RNA in situ) PMID:14681479
- Mecp2: (TS22, RNA in situ) PMID:14681479
- Med11: (TS28, knock-in reporter) PMID:24194600
- Med14 (mediator complex subunit 14): (TS22, RNA in situ) PMID:14681479
- Med20: (TS15, RNA in situ) PMID:20059953
- Med28: (TS28, knock-in reporter) PMID:24194600
- Meg3: (TS28, RT-PCR) PMID:16342203
- Megf8: (TS17, RNA in situ) PMID:24052814; (TS15, RNA in situ) PMID:24052814; 1 more
- Meis1: (TS18, RNA in situ) PMID:15618518; (TS19, RNA in situ) PMID:20059953; 9 more
- Meis2: (TS15, RNA in situ) PMID:18216174; (TS17, RNA in situ) PMID:18216174; 1 more
- Melk (maternal embryonic leucine zipper kinase): (TS22, RNA in situ) PMID:14681479
- Memo1: (TS28, RT-PCR) PMID:12466854; (TS17, RNA in situ) PMID:12466854; 2 more
- Meox1: (TS19, RNA in situ) PMID:24146773; (TS19, RNA in situ) PMID:20059953
- Mepce: (TS28, knock-in reporter) PMID:24194600
- Mettl16: (TS28, knock-in reporter) PMID:24194600
- Mettl2: (TS22, RNA in situ) PMID:14681479
- Mettl22: (TS28, knock-in reporter) PMID:24194600
- Mettl28: (TS28, knock-in reporter) PMID:24194600
- Mettl6: (TS22, RNA in situ) PMID:14681479
- Mfng: (TS22, RNA in situ) PMID:14681479
- Mfsd11: (TS28, RT-PCR) PMID:27272503
- Mfsd2a: (TS28, knock-in reporter) PMID:24194600
- Mga: (TS19, knock-in reporter) PMID:29066359; (TS20, knock-in reporter) PMID:29066359
- Mgat2: (TS22, RNA in situ) PMID:14681479
- Mgp: (TS22, RNA in situ) PMID:14681479
- Mgst3: (TS22, RNA in situ) PMID:14681479
- Micos13: (TS28, knock-in reporter) PMID:24194600
- Micu1: (TS28, knock-in reporter) PMID:24194600
- Mid1ip1: (TS28, knock-in reporter) PMID:24194600
- Mid2: (TS22, RNA in situ) PMID:10400986
- Mif: (TS17, RNA in situ) PMID:10473131; (TS22, RNA in situ) PMID:14681479; 1 more
- Mims2: (TS28, knock-in reporter) PMID:24194600
- Minpp1: (TS22, RNA in situ) PMID:14681479
- Mip: (TS26, western) PMID:17377981; (TS28, RT-PCR); 4 more
- Mir182: (TS28, RT-PCR) PMID:17597072
- Mir183: (TS28, RT-PCR) PMID:17597072
- Mir184 (microRNA 184): (TS26, RNA in situ) PMID:22367714
- Mir20a: (TS20, RNA in situ) PMID:27471470
- Mir325: (TS26, knock-in reporter) PMID:22570807
- Mir875: (TS22, RT-PCR) PMID:32188878
- Mir96: (TS28, RT-PCR) PMID:17597072
- Mirc35hg: (TS28, RT-PCR) PMID:28819115
- Mis18a: (TS22, RNA in situ) PMID:14681479; (TS28, RT-PCR) PMID:12466854; 1 more
- Mitf: (TS24, RT-PCR) PMID:9825864; (TS19, RT-PCR) PMID:9825864; 17 more
- Mki67: (TS28, immunohistochemistry) PMID:19544586; (TS21, immunohistochemistry) PMID:30991053; 3 more
- Mkks: (TS21, knock-in reporter) PMID:16170314
- Mlana (melan-A): (TS19, RNA in situ) PMID:19493314
- Mlc1: (TS28, knock-in reporter) PMID:24194600
- Mllt6: (TS28, RT-PCR) PMID:21170927; (TS24, knock-in reporter) PMID:21170927
- Mlx: (TS28, knock-in reporter) PMID:24194600
- Mmadhc: (TS19, RNA in situ) PMID:21536470
- Mme: (TS28, RT-PCR)
- Mmp15: (TS22, RNA in situ) PMID:14681479
- Mmp16: (TS28, RT-PCR)
- Mmp17: (TS28, knock-in reporter); (TS28, RT-PCR); 1 more
- Mmp2: (TS21, RNA in situ) PMID:1373140
- Mmp24 (matrix metallopeptidase 24): (TS23, immunohistochemistry) PMID:11714638
- Mmp9: (TS21, RNA in situ) PMID:7493406
- Mmrn1: (TS28, RT-PCR) PMID:14996434
- Mmrn2: (TS28, RT-PCR) PMID:14996434
- Mnat1: (TS28, RT-PCR)
- Mns1: (TS28, RT-PCR)
- Mnt: (TS19, RNA in situ) PMID:20059953
- Mob2: (TS28, knock-in reporter) PMID:24194600
- Morc3: (TS17, RNA in situ) PMID:12466854; (TS28, RT-PCR) PMID:12466854; 1 more
- Mosmo: (TS21, RNA in situ) PMID:34486668
- Moxd1: (TS28, knock-in reporter) PMID:24194600
- Mpzl1: (TS28, knock-in reporter) PMID:24194600
- Mrgpre: (TS28, knock-in reporter) PMID:24194600
- Mrm3: (TS28, knock-in reporter) PMID:24194600
- Mrpl18: (TS28, knock-in reporter) PMID:24194600
- Mrpl22: (TS28, knock-in reporter) PMID:24194600
- Mrpl39: (TS17, RNA in situ) PMID:12466854; (TS28, RT-PCR) PMID:12466854
- Mrpl47: (TS28, knock-in reporter) PMID:24194600
- Mrpl51: (TS28, knock-in reporter) PMID:24194600
- Mrpl58: (TS28, knock-in reporter) PMID:24194600
- Mrps18c: (TS28, knock-in reporter) PMID:24194600
- Mrps25 (mitochondrial ribosomal protein S25): (TS28, knock-in reporter) PMID:24194600
- Mrps6: (TS28, RT-PCR) PMID:12466854; (TS17, RNA in situ) PMID:12466854
- Ms4a1: (TS28, RT-PCR)
- Msmo1: (TS22, RNA in situ) PMID:14681479
- Msra (methionine sulfoxide reductase A): (TS22, RNA in situ) PMID:14681479
- Msto1: (TS22, RNA in situ) PMID:14681479
- Msx2: (TS17, RNA in situ) PMID:19576202; (TS19, RNA in situ) PMID:9207129
- mt-Atp6: (TS22, RNA in situ) PMID:14681479
- mt-Co3: (TS22, RNA in situ) PMID:14681479
- mt-Nd3: (TS28, RT-PCR)
- Mt1: (TS28, RT-PCR) PMID:27914912
- Mt2: (TS28, northern) PMID:8600611
- Mta1: (TS17, RNA in situ) PMID:30786278
- Mtap: (TS22, RNA in situ) PMID:14681479
- Mtch2: (TS28, knock-in reporter) PMID:24194600
- Mtcl3: (TS22, RNA in situ) PMID:14681479
- Mtcp1: (TS28, RT-PCR)
- Mtf1: (TS28, knock-in reporter) PMID:24194600
- Mtf2: (TS22, RNA in situ) PMID:14681479
- Mthfd1: (TS22, RNA in situ) PMID:14681479
- Mthfd1l: (TS22, RNA in situ) PMID:14681479; (TS17, knock-in reporter) PMID:23267094; 1 more
- Mthfd2: (TS22, RNA in situ) PMID:14681479
- Mthfr: (TS22, RNA in situ) PMID:14681479
- Mthfs: (TS22, RNA in situ) PMID:14681479
- Mthfsl: (TS22, RNA in situ) PMID:14681479
- Mtmr1: (TS28, RT-PCR); (TS22, RNA in situ) PMID:14681479
- Mtmr2: (TS28, RT-PCR)
- Mtmr3: (TS22, RNA in situ) PMID:14681479; (TS28, knock-in reporter) PMID:24194600
- Mtmr6: (TS22, RNA in situ) PMID:14681479
- Mtmr7: (TS22, RNA in situ) PMID:14681479
- Mtnr1a: (TS28, RT-PCR)
- Mtnr1b: (TS28, knock-in reporter) PMID:24194600
- Mtpn: (TS22, RNA in situ) PMID:14681479
- Mtr: (TS22, RNA in situ) PMID:14681479
- Mtss1: (TS20, RNA in situ) PMID:12482861
- Mtus1: (TS19, RT-PCR) PMID:24288149; (TS20, RT-PCR) PMID:24288149; 6 more
- Mtus2: (TS28, RT-PCR) PMID:19806667
- Mupc: (TS22, RNA in situ) PMID:14681479
- Mvk: (TS22, RNA in situ) PMID:14681479
- Mx1: (TS28, RT-PCR) PMID:12466854
- Mx2: (TS17, RNA in situ) PMID:12466854
- Mxd1: (TS22, RNA in situ) PMID:14681479
- Myb: (TS17, RNA in situ) PMID:20059953; (TS22, RNA in situ) PMID:14681479; 1 more
- Mybl1: (TS22, RNA in situ) PMID:14681479
- Myc: (TS17, RNA in situ) PMID:20059953; (TS20, RNA in situ) PMID:19449303; 1 more
- Mycn: (TS28, knock-in reporter) PMID:24397388; (TS15, RNA in situ) PMID:20059953; 8 more
- Myf5: (TS28, RT-PCR); (TS21, RNA in situ) PMID:10572050
- Myg1: (TS20, RNA in situ) PMID:19014353
- Myh1: (TS28, RT-PCR)
- Myh11: (TS28, RT-PCR)
- Myl4 (myosin, light polypeptide 4): (TS28, RT-PCR)
- Myl6: (TS28, RT-PCR)
- Mylip (myosin regulatory light chain interacting protein): (TS22, RNA in situ) PMID:14681479; (TS28, knock-in reporter) PMID:24194600
- Myo9a: (TS28, northern) PMID:10409426
- Myo9b: (TS28, western) PMID:36008362
- Myoc: (TS28, northern) PMID:10320784; (TS28, northern) PMID:14749932
- Myod1: (TS19, RNA in situ) PMID:10072440
- Myog: (TS19, RNA in situ) PMID:20059953; (TS19, RNA in situ) PMID:24146773; 1 more
- Myorg: (TS28, knock-in reporter) PMID:24194600
- Mypn: (TS22, RT-PCR) PMID:21441919
- Myt1: (TS20, RNA in situ) PMID:12351189
- Myt1l: (TS20, RNA in situ) PMID:24214099
- N4bp3: (TS28, knock-in reporter) PMID:24194600
- Nagk: (TS22, RNA in situ) PMID:14681479
- Nampt: (TS28, knock-in reporter) PMID:24194600
- Nars1 (asparaginyl-tRNA synthetase 1): (TS22, RNA in situ) PMID:14681479
- Nat1: (TS28, knock-in reporter) PMID:24194600
- Nav2: (TS19, RNA in situ) PMID:15158073
- Nbea: (TS19, RNA in situ) PMID:19482073
- Nbr1: (TS28, knock-in reporter) PMID:24194600
- Ncald: (TS28, knock-in reporter) PMID:24194600
- Ncam2 (neural cell adhesion molecule 2): (TS17, RNA in situ) PMID:12466854
- Ncapg2 (non-SMC condensin II complex, subunit G2): (TS28, RT-PCR) PMID:17540781
- Ncbp3: (TS28, knock-in reporter) PMID:24194600
- Ncf1: (TS22, RNA in situ) PMID:14681479
- Nck1: (TS28, knock-in reporter) PMID:24194600
- Nckap1: (TS28, RT-PCR) PMID:19015308
- Nckap1l (NCK associated protein 1 like): (TS28, RT-PCR) PMID:19015308
- Ncoa1: (TS28, knock-in reporter) PMID:24194600
- Ncoa3: (TS28, knock-in reporter) PMID:24194600
- Ncoa4: (TS19, RNA in situ) PMID:20059953
- Ncoa5: (TS28, knock-in reporter) PMID:24194600
- Ncoa6: (TS22, RNA in situ) PMID:14681479
- Ncoa7: (TS28, knock-in reporter) PMID:24194600
- Ncor1 (nuclear receptor co-repressor 1): (TS22, RNA in situ) PMID:14681479
- Ndel1: (TS22, RNA in situ) PMID:14681479
- Ndn: (TS15, RNA in situ) PMID:20059953; (TS15, RNA in situ) PMID:24146773; 5 more
- Ndp (Norrie disease (pseudoglioma) (human)): (TS22, RNA in situ) PMID:8789439; (TS26, RNA in situ) PMID:8789439; 1 more
- Ndrg1: (TS28, knock-in reporter) PMID:24194600
- Ndrg2: (TS22, RNA in situ) PMID:14681479
- Ndufa1: (TS22, RNA in situ) PMID:14681479
- Ndufa10: (TS22, RNA in situ) PMID:14681479
- Ndufa12: (TS22, RNA in situ) PMID:14681479
- Ndufa2: (TS22, RNA in situ) PMID:14681479
- Ndufa6: (TS22, RNA in situ) PMID:14681479
- Ndufb10: (TS22, RNA in situ) PMID:14681479
- Ndufb11: (TS15, RNA in situ) PMID:16962385; (TS20, RNA in situ) PMID:16962385; 1 more
- Ndufb3: (TS22, RNA in situ) PMID:14681479
- Ndufb8: (TS22, RNA in situ) PMID:14681479
- Ndufs1: (TS22, RNA in situ) PMID:14681479
- Ndufs2: (TS22, RNA in situ) PMID:14681479
- Ndufs4: (TS22, RNA in situ) PMID:14681479
- Ndufv1: (TS28, knock-in reporter) PMID:24194600
- Ndufv3: (TS22, RNA in situ) PMID:12466854; (TS22, RNA in situ) PMID:14681479; 2 more
- Necab2: (TS21, RNA in situ) PMID:11641222; (TS17, RNA in situ) PMID:11641222
- Nedd4: (TS28, knock-in reporter) PMID:24194600
- Nedd8: (TS17, RNA in situ) PMID:20059953; (TS19, RNA in situ) PMID:20059953; 1 more
- Nefh: (TS28, RT-PCR)
- Nefl: (TS28, RT-PCR)
- Nefm: (TS28, RT-PCR)
- Negr1: (TS22, RNA in situ) PMID:14681479; (TS28, knock-in reporter) PMID:24194600
- Nek6: (TS22, RNA in situ) PMID:14681479
- Nek7: (TS22, RNA in situ) PMID:14681479; (TS28, knock-in reporter) PMID:24194600
- Nemf: (TS28, knock-in reporter) PMID:24194600
- Neo1: (TS22, RNA in situ) PMID:14681479; (TS28, RT-PCR) PMID:17942375
- Nes: (TS20, immunohistochemistry) PMID:10842089; (TS28, knock-in reporter) PMID:24194600; 1 more
- Neurod1: (TS22, RNA in situ) PMID:14681479
- Neurod4: (TS22, RNA in situ) PMID:14681479
- Neurog1: (TS22, RNA in situ) PMID:14681479
- Neurog2: (TS22, RNA in situ) PMID:14681479
- Neurog3: (TS22, RNA in situ) PMID:14681479
- Nf1: (TS28, RT-PCR)
- Nf2: (TS22, RNA in situ) PMID:14681479
- Nfatc1: (TS17, RNA in situ) PMID:20059953
- Nfatc2ip: (TS15, RNA in situ) PMID:20059953
- Nfatc4: (TS17, RNA in situ) PMID:24146773; (TS17, RNA in situ) PMID:20059953
- Nfe2l2: (TS22, RNA in situ) PMID:14681479
- Nfia: (TS17, RNA in situ) PMID:24146773; (TS17, RNA in situ) PMID:20059953; 3 more
- Nfil3: (TS28, knock-in reporter) PMID:24194600
- Nfix (nuclear factor I/X): (TS22, RNA in situ) PMID:14681479
- Nfkbie: (TS19, RNA in situ) PMID:20059953
- Nfkbil1: (TS19, RNA in situ) PMID:20059953; (TS17, RNA in situ) PMID:20059953; 1 more
- Nfkbiz: (TS19, RNA in situ) PMID:20059953
- Nfrkb: (TS22, RNA in situ) PMID:14681479
- Nfs1: (TS22, RNA in situ) PMID:14681479
- Ngef: (TS28, northern) PMID:10777665
- Ngf: (TS28, RT-PCR); (TS19, immunohistochemistry) PMID:8907554
- Ngfr: (TS22, RNA in situ) PMID:14681479; (TS28, knock-in reporter) PMID:24194600
- Nhlh1: (TS21, RNA in situ) PMID:1729708
- Nhlh2: (TS28, knock-in reporter) PMID:24194600
- Nhs: (TS22, RT-PCR) PMID:16357105; (TS27, western) PMID:16357105
- Nhsl1: (TS28, knock-in reporter) PMID:24194600
- Nid1 (nidogen 1): (TS26, northern) PMID:1725162; (TS27, northern) PMID:1725162; 6 more
- Nid2: (TS22, RNA in situ) PMID:12243745
- Nin: (TS20, knock-in reporter) PMID:24194600
- Ninj1: (TS24, RNA in situ) PMID:19449303; (TS20, RNA in situ) PMID:19449303
- Nisch: (TS28, knock-in reporter) PMID:24194600
- Nkain4: (TS22, RNA in situ) PMID:14681479
- Nkx2-1: (TS20, RNA in situ) PMID:11830575; (TS22, RNA in situ) PMID:14681479
- Nkx2-3: (TS22, RT-PCR) PMID:30089653
- Nkx2-4: (TS22, RNA in situ) PMID:14681479
- Nlgn3: (TS28, RT-PCR) PMID:17540781
- Nlk: (TS20, RNA in situ) PMID:9817915; (TS25, RNA in situ) PMID:9817915; 1 more
- Nme1: (TS22, RNA in situ) PMID:14681479; (TS23, RNA in situ) PMID:16082520; 1 more
- Nme2: (TS22, RNA in situ) PMID:14681479; (TS26, RNA in situ) PMID:16082520; 1 more
- Nme3: (TS23, RNA in situ) PMID:16082520
